Vitamin digestion and absorption
Rattus norvegicus, miEAA, KEGG mature

microRNAs (4):
rno-miR-30a-5p rno-miR-455-5p rno-miR-125a-3p rno-miR-125a-5p
